Organism: Homo sapiens
Source: Probes & Drugs

Targets (10):
- ALDH1A1 (aldehyde dehydrogenase 1 family member A1): biochemical pActivity 4.42
- CYP2C9 (cytochrome P450 family 2 subfamily C member 9): biochemical pActivity 4.5
- CYP3A4 (cytochrome P450 family 3 subfamily A member 4): biochemical pActivity 5.3
- HSD17B10 (hydroxysteroid 17-beta dehydrogenase 10): biochemical pActivity 4.4
- KDM4E (lysine demethylase 4E): biochemical pActivity 5.15
- KMT2A (lysine methyltransferase 2A): biochemical pActivity 4.4
- LEF: biochemical pActivity 6.0
- MAPK1 (mitogen-activated protein kinase 1): biochemical pActivity 5.0
- MEN1 (menin 1): biochemical pActivity 4.4
- RORC (RAR related orphan receptor C): biochemical pActivity 4.85

Compound: PD231167
